Organism: Drosophila melanogaster
Source: FlyEnrichr library GO Biological Process 2018
Set type: genes annotated to a Gene Ontology biological process

Genes (19):
alphaSnap, atl, Blm, CG34189, CG34384, Dark, Dronc, eag, Hk, HSPC300, Meltrin, mtDNA-helicase, neur, Or43a, Orco, Tob, TppII, Trl, zip

Set: protein oligomerization (GO:0051259)
